Organism: Escherichia coli K-12
Source: Gene Ontology annotations
Aspect: molecular function
Evidence codes: EXP inferred from experiment; IBA biological aspect of ancestor; IDA direct assay; IEA electronic annotation; NAS non-traceable author statement

Genes annotated directly (3):
- pabA: contributes to, IBA
- trpD: contributes to, IDA PMID:5331787; IBA | enables, EXP PMID:4567790; IDA PMID:4886289; EXP PMID:5333199; IEA
- trpE: enables, IDA PMID:4886289; IEA

Complexes and other annotated entities (1):
- Anthranilate synthase complex: enables, NAS PMID:4567790

GO term: anthranilate synthase activity
Catalysis of the reaction: chorismate + L-glutamine = anthranilate + pyruvate + L-glutamate.
Identifier: GO:0004049
Parent terms: is a oxo-acid-lyase activity
